iodide transport
Canis lupus familiaris, Gene Ontology annotations

The directed movement of iodide into, out of or within a cell, or between cells, by means of some agent such as a transporter or pore.

Identifier: GO:0015705
Parent terms: is a monoatomic anion transport; is a inorganic anion transport
Child terms with annotated genes: iodide transmembrane transport (1)
Aspect: biological process
Evidence codes: IEA electronic annotation

Genes annotated directly: involved in, IEA (5):
KCNQ1, SLC5A5, SLC26A7, SLC5A8, SLC26A4
